Organism: Danio rerio
Source: FishEnrichr library WikiPathways 2018
Set type: genes taking part in a curated pathway

Genes (60):
gnb5b, gng13b, adcy2b, prkcha, prkar2aa, adcy3a, pde7a, prkcbb, adcy7, nras, pde4d, plcb3, akap12b, gna14a, pde4ba, zgc:153713, prkci, gnas, hrasa, prkacab, gna12a, rhoab, gngt1, prkcda, akap6,
prkcz, itpr1b, arhgef2a, gnai2b, gng3, gnaq, pde8b, gna13a, gnai1, rras, akap1b, akap11, gnb2, prkcea, prkacbb, gng12a, prkacaa, akap10, prkcg, gnb1a, prkd1, gnb3b, prkd3, prkar1ab, pde4a,
prkcq, gnai3, gngt2a, gng5, gnao1a, gng7, gng10, kras, adcy5, gna11b

Gene set: G Protein Signaling Pathways WP1371
